# THAP9 (THAP domain containing 9)

Organism: Homo sapiens
Source: ChEA3 tissue library, breast
Content: genes co-expressed with the factor in samples of this tissue

Co-expressed genes (300):
CTD-2182N23.1, PPIAP30, RP11-390P2.2, TMEM88, CTB-179I1.1, OR2Z1, RP5-884M20.4, LAX1, TMEM191C, DROSHA, RP11-423E7.1, RPL7AP2, RP11-76H14.2, AP000889.1, RP11-54I5.1, EIF5A2P1, IGKV1D-43, PRELID3BP7, ACY3, ZRANB1, HNRNPA1P24, OR5P1P, RP4-612C19.2, RP1, ZNF234,
RP11-270L13.1, INTS4P2, CTC-487M23.8, GYS1, AD000671.6, RAB5CP2, RP11-430A19.2, ATG101, RAB40B, ELAC1, PCGF1, OR5BT1P, AC145141.1, ENPP7P5, RP11-478C6.6, RP11-291L19.1, SMIM10L2B, ARL6IP1P2, HNRNPA1P64, GOLGA6L17P, RPL23P4, TNFSF14, SMURF2P1, RP11-548K12.2, CCDC157,
LDHBP1, KCNA6, AL645728.1, FLJ42102, ZNF18, TSSK6, ARL2-SNX15, RP3-340B19.2, RP1-130L23.1, EIF4BP3, S1PR4, PIP4P1, RP11-458D21.5, RP11-401E9.3, RPS15AP17, RP11-183G22.1, ADAM22, RP11-393I2.2, RP11-395L14.17, RAB40AL, TBC1D13, RP11-813P10.2, NDUFS5P3, RP3-412A9.12, ABHD13,
RP11-572M11.2, TUBAP1, RP5-1107A17.2, ZNF257, GS1-383H3.6, TUBB4BP3, AC104634.3, NBPF11, TATDN2P2, TULP2, NSUN5P1, ZNF222, AC087163.2, ITGB1BP1, AC140076.1, RP11-2H8.3, RP11-464D20.2, TNFRSF4, CNTD1, RP11-599B13.6, ZC3H11B, NUTF2P7, EIF4A1P8, ARL6IP1P3, EPC2,
PMCHL2, RPL17P43, HCG4B, HNRNPA1P12, HNRNPA1P66, TMEM210, SLC16A12, TYW1B, RP11-122G18.7, SSX2B, ERCC3, RP11-295P9.2, GS1-114I9.3, SRSF10, CCL3L1, HNRNPDLP2, SCYL1, CPLANE2, SPAAR, DAP3P1, PTMAP4, DPF2, RPL17P1, TRIM60, RP11-503N18.5,
MRFAP1, RP11-548K12.1, TRMT44, C10orf53, NCAPD2, MADD, ELOA3BP, FAM193A, RP4-675G8.3, RP11-212P7.1, RPS10P18, GIPR, TUBB8P10, PPEF1, CTD-2528L19.3, RPSAP9, CMTM8, RP11-113D6.10, U2AF1L4, RP11-34P1.1, IGLON5, CICP12, GVQW1, DDX50P2, NGLY1,
SCB-64M4.1, FAM149A, DNAJB12, RP11-438P9.1, RP11-436H11.1, RP11-383G6.4, APOL6, KLHL20, RBM4, TMEM115, CH17-260O16.1, CIMIP5, TARS2, LINC00674, PRDM11, ZNF761, SSX3, ZNF626, TPTE2P2, AEBP2, ZNF181, INTS4P1, AC022182.2, R3HDM2P1, RPS15AP12,
SH2D2A, AC138744.2, FUT6, CTC-493P15.2, RP11-693N9.2, CTD-2666L21.3, CREBRF, FAM27E2, CTD-2587H24.1, TBC1D22B, TUBB4B, C3orf49, TUBB8P9, TAC4, INTS4, RP11-159F24.2, OR13I1P, AC005019.2, OR7E162P, CTD-2026D20.3, BGLAP, PYHIN1, ARMH1, RP11-1035H13.3, RPS10P16,
SLC25A41, HLA-U, SNRPGP5, SLC36A3, ATF4P4, AC136616.2, ARL6IP1P1, RNF103-CHMP3, AP1S3, LRMDA, FAM20A, LLFOS-48D6.2, CTC-484M2.1, DUSP2, USE1, FYN, FAM216A, RP11-889L3.1, RP11-925D8.1, CD3D, ZNF587B, ZNF34, TERB2, NKAIN3, ZNF624,
RP11-44D5.1, SLC71A3P, RP11-307E17.11, FNDC9, TACR3, EEF1GP2, ZNF180, MAPKAPK3, RP11-690D19.1, RP11-23E10.4, AC073551.1, TUBB8P2, KRR1, AC104978.1, AC010492.5, GOLGA6L3P, RPL13P6, RP1-15D7.1, ZCWPW1, YWHAQP5, SPTA1, SHMT2, SUMF2, RP4-597J3.1, CHAT,
UBE2SP2, IL12B, APOM, YWHAEP7, TPT1P3, RP11-157F20.1, TMEM52B, RP11-341D18.5, CDK5RAP1, MTND2P21, PTMAP8, RP11-16L9.1, PMF1, ZNF563, NELL2, GDF5-AS1, RP11-5P22.1, BICDL1, C1orf146, CTD-2501B8.5, RPL7P56, RAE1, AC007389.1, RPL22P11, TYW1,
CIMIP2A, AC008155.1, TOB2P1, CTA-351J1.1, RP11-321A17.3, AP000343.1, TYW5, OLA1P2, RP11-1072C15.1, RP11-429H5.1, RPLP0P11, LL22NC03-123E1.5, AGAP12P, RP11-51F16.9, RP11-16E23.4, OR2B4P, ZNF286A, MFSD11, MTND1P29, BRD9P2, KB-1572G7.5, SLC5A7, RP3-425C14.6, RP11-1042B17.2, RP11-79D8.2
